Organism: Drosophila melanogaster
Source: Gene Ontology annotations
Aspect: biological process
Evidence codes: IMP mutant phenotype

Genes annotated directly (1):
- Pi3K92E (Phosphatidylinositol 3-kinase 92E): involved in, IMP PMID:22510984

GO term: positive regulation of plasmatocyte differentiation
Any process that activates or increases the frequency, rate or extent of plasmatocyte differentiation.
Identifier: GO:0045615
Synonyms: up regulation of plasmatocyte differentiation; up-regulation of plasmatocyte differentiation; upregulation of plasmatocyte differentiation
Parent terms: is a positive regulation of hemocyte differentiation; is a regulation of plasmatocyte differentiation
Regulates: positively regulates plasmatocyte differentiation
